Gene list: Negative Regulation of Transmembrane Transport (GO:0034763)
Species: Homo sapiens
Database: Enrichr library GO Biological Process 2026
Set type: genes annotated to a Gene Ontology biological process
Resource: http://www.geneontology.org/

Genes (17):
- IL1B (interleukin 1 beta)
- CTTNBP2NL (CTTNBP2 N-terminal like)
- AKT2 (AKT serine/threonine kinase 2)
- INPP5K (inositol polyphosphate-5-phosphatase K)
- THBS1 (thrombospondin 1)
- CLDN3 (claudin 3)
- OAZ3 (ornithine decarboxylase antizyme 3)
- PRKCB (protein kinase C beta)
- STK39 (serine/threonine kinase 39)
- OSR1 (odd-skipped related transcription factor 1)
- IRS2 (insulin receptor substrate 2)
- SLC43A2 (solute carrier family 43 member 2)
- DDI2 (DDI proteasomal shuttling factor 2)
- AKT1 (AKT serine/threonine kinase 1)
- CTNND1 (catenin delta 1)
- ARL6IP5 (ARF like GTPase 6 interacting protein 5)
- SLC43A1 (solute carrier family 43 member 1)
